PPIAP22 (Homo sapiens): relations recorded in curated interaction databases

PPIAP22 interacts with EWSR1 (BioGRID) [PMID 24999758]; FN1 (BioGRID) [PMID 19738201]; VCAM1 (BioGRID) [PMID 19738201].